arginine metabolic process
Mus musculus, Gene Ontology annotations

The chemical reactions and pathways involving arginine, 2-amino-5-(carbamimidamido)pentanoic acid.

Identifier: GO:0006525
Synonyms: arginine metabolism
Parent terms: is a amino acid metabolic process; is a carboxylic acid metabolic process
Child terms with annotated genes: L-arginine biosynthetic process (4); L-arginine catabolic process (8)
Aspect: biological process
Evidence codes: IBA biological aspect of ancestor; IEA electronic annotation; IMP mutant phenotype; ISO sequence orthology

Genes annotated directly (6):
- Arg1 (arginase, liver): involved in, IEA; IBA; ISO
- Arg2 (arginase type II): involved in, IEA; IBA; ISO
- Asl (argininosuccinate lyase): involved in, IEA; ISO
- Ddah1 (dimethylarginine dimethylaminohydrolase 1): involved in, IBA; ISO
- Fh1 (fumarate hydratase 1): involved in, IMP PMID:23643539
- Slc39a8 (solute carrier family 39 (metal ion transporter), member 8): acts upstream of, IMP PMID:28481222

Further genes annotated to more specific terms (9):
Padi3, Otc, Nos2, Nos1, Ass1, Oat, Nags, Nos3, Agmat
